Set: Community acquired pneumonia
Species: Homo sapiens
Database: Enrichr library DisGeNET
Set type: genes associated with a disease
Resource: https://www.disgenet.org

Genes (28):
- ACE (angiotensin I converting enzyme)
- ADM (adrenomedullin)
- AMBP (alpha-1-microglobulin/bikunin precursor)
- ANGPT2 (angiopoietin 2)
- AP3B1 (adaptor related protein complex 3 subunit beta 1)
- AVP (arginine vasopressin)
- CASP12 (caspase 12 (gene/pseudogene))
- CFTR (CF transmembrane conductance regulator)
- CRP (C-reactive protein)
- FCGR2A (Fc gamma receptor IIa)
- FCN2 (ficolin 2)
- HPS1 (HPS1 biogenesis of lysosomal organelles complex 3 subunit 1)
- HSPA1A (heat shock protein family A (Hsp70) member 1A)
- HSPA1B (heat shock protein family A (Hsp70) member 1B)
- HSPA2 (heat shock protein family A (Hsp70) member 2)
- IL10 (interleukin 10)
- IL1RN (interleukin 1 receptor antagonist)
- IL6 (interleukin 6)
- LTA (lymphotoxin alpha)
- MBL2 (mannose binding lectin 2)
- MIF (macrophage migration inhibitory factor)
- MMP9 (matrix metallopeptidase 9)
- MYLK (myosin light chain kinase)
- SERPINE1 (serpin family E member 1)
- SFTPB (surfactant protein B)
- SLC9A6 (solute carrier family 9 member A6)
- TIMP1 (TIMP metallopeptidase inhibitor 1)
- TNF (tumor necrosis factor)
